ONS-76
Homo sapiens, Enrichr library DepMap WG CRISPR Screens Broad CellLines 2019

Set type: genes whose CRISPR knockout reduces the fitness of a cancer cell line
Resource: https://depmap.org/

Genes (361):
KMT2B, WRAP73, RAB10, NACC1, SETD5, FKBP4, MYO18A, ATP5F1A, TSC22D2, RFFL, SLC3A2, KMT2A, ARHGEF7, MSL1, FCHO1, FAM219A, OR8A1, HSPA8, CHTOP, H2BC10, KRTAP10-9, ARHGAP11B, CAND1, ACOT12, CFAP410,
SUDS3, DPH1, PFAS, TRMT61A, H2AC18, SNRPA, MDM2, KRT83, DET1, BRD2, UBA6, IDH3A, CST3, RPUSD4, AXIN1, C3orf38, LIMS1, UBIAD1, STRA13, VPS54, DNAJA1, BIRC6, PITRM1, AOC2, PTMA,
FAAP20, FBXW11, ATP5MC1, REXO2, PEF1, ATP5MG, GPI, P3H4, SPDYE1, PSG8, NXT1, FFAR2, LTB4R2, EIF3J, RHPN1, CDRT15P3, ANKRD17, XYLT2, DPF2, NRAS, NAGLU, MXRA7, RAC3, ZC3H4, C16orf89,
CASTOR3P, MEN1, THUMPD1, RPL26L1, SHOC2, ZACN, NFIB, AHCYL1, EED, BBLN, OGDH, RNASEH2A, NUFIP1, MED31, OR3A3, DPH2, SLC6A6, HNRNPA0, PAICS, VPS52, LTBP3, ZFAND5, AKR7A3, RPUSD2, C19orf38,
EGLN2, ACTG1, COQ5, FOXA2, DNAJC21, CENPP, METTL23, FBXO42, CEP135, NEK1, ARHGEF1, RPP25L, PNRC2, CRIPT, SAMD4B, KLF16, CARM1, PSAT1, LLPH, WDR83, CCDC137, ILRUN, FOXL2, ASF1B, NEK2,
COP1, OR4N2, NUPR2, SHFL, PDE4A, KCNC4, ZNF696, GABPB1, COMT, DNAAF5, SLC7A1, PALB2, CSH2, IGSF3, ANKRD52, UFSP2, PARN, SRRD, SAP130, WBP1L, SET, TSHB, FOSL1, EAPP, ESRRA,
TUBA4A, SLX9, SOX9, PPP2R2A, UQCC2, RANBP3, TLCD3B, LRRC75A, RFC1, CYP4F11, CMIP, CCDC85B, PSME3, ABHD17A, ILK, ACSL3, PCNX3, ERCC1, MTRNR2L1, VCPIP1, PHF13, KMT5A, EIF4EBP1, TRIP6, SLC25A42,
RNF123, GOLGA6L10, EFR3A, CDKN2A, TFAP4, PSMB10, VPS37C, UCHL5, TPM4, WDR54, STX4, SLC25A25, RAF1, SLC4A7, CAB39, ABCB10, LCMT2, ISYNA1, CS, TMEM44, ANKRD11, ATXN10, KRTAP4-4, BRAF, PROCA1,
RAB18, XRCC1, NR4A1, TP63, DERL2, CTAGE9, TNPO1, KLF5, STX10, GNS, CD2BP2, COX11, CWF19L1, DPY30, YME1L1, RCE1, KIF18B, EPC1, ZNF593, GABPB2, ATIC, ADSS2, NDUFS8, PTAR1, RBX1,
MRPL46, CNPY4, KIF6, HNRNPA1, WWTR1, PGPEP1, TM9SF4, CRTC1, SIRPA, CD8B, TMEM240, KRTAP4-7, MAPK14, CST2, HEXIM1, MAFK, MEMO1, AIP, KRTAP2-4, TSSK6, KRTAP4-11, CCNB1IP1, MED24, POLG, PAGR1,
CA5A, SCAF1, ADAT3, ELMO2, POTEI, CCDC144A, NEUROG3, LIPM, ELOF1, PGLS, TUSC2, TEPSIN, PLEC, UBAP2L, KIF2C, DNAJB6, SREBF1, SEPHS1, CNBP, DNAJB1, UBE2O, SLC2A1, SMARCA5, SPICE1, CD101,
GATC, FOXC2, BOLA2, KIF20A, JADE2, KIAA1143, ZNF133, DDX19B, VPS72, MAD2L1BP, RNASEH2B, TUBG2, TYW1B, SLC39A10, MED15, USP6, QRICH1, SOX2, POLR1G, KMT2E, ARHGEF5, CDH15, RPIA, BRD1, WDR48,
FOXK1, CCDC78, CNTNAP1, CYP27B1, ATXN7L3, TMEM127, VOPP1, ADAR, NPIPA5, CREB3, DGCR6L, USP19, GSTM2, HEATR3, COPS9, ERCC4, KRTCAP2, GPATCH1, SULT1A4, ZNF511, CEP152, KCNJ4, TMEM205, KRT17, PKD1,
LST1, LIN54, PSG9, ATP5PO, ZNF506, PPM1D, DDA1, BCCIP, EGLN1, KRTDAP, C19orf25, UBE2S, UAP1, GOLGA6L6, CALCOCO1, KPNA6, DCPS, PA2G4, MSRB1, PGBD2, MAPK1, OGFR, USH1G, GGT1, MCRS1,
PTGES3, CTDNEP1, ZNF658, LIG3, FAM120A2P, WDR83OS, AMY2A, OR10H1, WDR86, OST4, DRG2
